# EDNRB

Organism: Homo sapiens
Source: miEAA, NPInter mature

microRNAs (16):
- hsa-miR-1224-3p
- hsa-miR-1236-3p
- hsa-miR-141-3p
- hsa-miR-1468-5p
- hsa-miR-1913
- hsa-miR-197-3p
- hsa-miR-27a-3p
- hsa-miR-27b-3p
- hsa-miR-3130-3p
- hsa-miR-3138
- hsa-miR-3183
- hsa-miR-324-3p
- hsa-miR-377-3p
- hsa-miR-449c-3p
- hsa-miR-493-3p
- hsa-miR-9-3p
